# muscle hypertrophy

Organism: Bos taurus
Source: Gene Ontology annotations
Aspect: biological process
Evidence codes: IEA electronic annotation

The muscle system process that results in enlargement or overgrowth of all or part of a muscle organ due to an increase in the size of its muscle cells. Physiological hypertrophy is a normal process during development (it stops in cardiac muscle after adolescence) and can also be brought on in response to demand. In athletes cardiac and skeletal muscles undergo hypertrophy stimulated by increasing muscle activity on exercise. Smooth muscle cells in the uterus undergo hypertrophy during pregnancy.

Genes annotated directly (1):
- IGF1 (insulin like growth factor 1): involved in, IEA

Further genes annotated to more specific terms (4):
CSRP3, CTF1, HTR2B, MYOC

Identifier: GO:0014896
Parent terms: is a muscle system process
Child terms with annotated genes: striated muscle hypertrophy (4)
